Organism: Bos taurus
Source: Gene Ontology annotations
Aspect: biological process
Evidence codes: IBA biological aspect of ancestor; IEA electronic annotation

Genes annotated directly (3):
- CAV3 (caveolin 3): involved in, IEA
- TCAP (titin-cap): involved in, IBA
- CSRP3 (cysteine and glycine rich protein 3): involved in, IEA

GO term: detection of muscle stretch
The series of events by which a muscle stretch stimulus is received by a cell and converted into a molecular signal.
Identifier: GO:0035995
Parent terms: is a response to muscle stretch; is a detection of mechanical stimulus
